# Base excision repair

Organism: Danio rerio
Source: FishEnrichr library KEGG 2019
Set type: genes taking part in a curated pathway

Genes (37):
apex1 apex2 fen1 hmgb1a hmgb1b lig1 lig3 mbd4 mpg mutyh neil1 neil3 nthl1 ogg1 parp1 parp2 parp3 parp4 pcna polb pold1 pold2 pold3 pold4 pole
pole2 pole3 pole4 poll smug1 tdg.1 tdg.2 unga ungb xndc1n xrcc1 zgc:110269
